Organism: Homo sapiens
Source: Enrichr library GTEx Tissues V8 2023
Set type: genes expressed above or below average in a tissue or tissue sample
Resource: https://gtexportal.org/home/

Up-regulated or higher (100):
- COL23A1 (collagen type XXIII alpha 1 chain)
- FAM167B (family with sequence similarity 167 member B)
- PBX4 (PBX homeobox 4)
- EPOR (erythropoietin receptor)
- FSCN2 (fascin actin-bundling protein 2, retinal)
- PLA2R1 (phospholipase A2 receptor 1)
- KNSTRN (kinetochore localized astrin (SPAG5) binding protein)
- WDR6 (WD repeat domain 6)
- INPP5J (inositol polyphosphate-5-phosphatase J)
- S100A5 (S100 calcium binding protein A5)
- CCL21 (C-C motif chemokine ligand 21)
- KLHL14 (kelch like family member 14)
- ZNF804B (zinc finger protein 804B)
- CDK10 (cyclin dependent kinase 10)
- PRSS16 (serine protease 16)
- SMCO4 (single-pass membrane protein with coiled-coil domains 4)
- MNMIP1 (manchette microtubule inner protein 1)
- DIO1 (iodothyronine deiodinase 1)
- DAPK2 (death associated protein kinase 2)
- S100A13 (S100 calcium binding protein A13)
- PTCHD4 (patched domain containing 4)
- MSANTD2 (Myb/SANT DNA binding domain containing 2)
- MROH1 (maestro heat like repeat family member 1)
- PDE8B (phosphodiesterase 8B)
- PLA2G6 (phospholipase A2 group VI)
- SLC26A7 (solute carrier family 26 member 7)
- LIPG (lipase G, endothelial type)
- ZNF90 (zinc finger protein 90)
- TG (thyroglobulin)
- PRTG (protogenin)
- SLC26A4 (solute carrier family 26 member 4)
- ZBED2 (zinc finger BED-type containing 2)
- KCNJ16 (potassium inwardly rectifying channel subfamily J member 16)
- CTSB (cathepsin B)
- SCX (scleraxis bHLH transcription factor)
- FOXE1 (forkhead box E1)
- PAX8 (paired box 8)
- ATP8A1 (ATPase phospholipid transporting 8A1)
- LRP2 (LDL receptor related protein 2)
- SHISA2 (shisa family member 2)
- RGL3 (ral guanine nucleotide dissociation stimulator like 3)
- WDR86 (WD repeat domain 86)
- MUC15 (mucin 15, cell surface associated)
- WDR72 (WD repeat domain 72)
- SALL4 (spalt like transcription factor 4)
- IYD (iodotyrosine deiodinase)
- CRABP1 (cellular retinoic acid binding protein 1)
- CRYGN (crystallin gamma N)
- CORO6 (coronin 6)
- CPAP (centrosome assembly and centriole elongation protein)
- HEMK1 (HemK methyltransferase 1, mitochondrial release factors N(5)-glutamine)
- MRPS25 (mitochondrial ribosomal protein S25)
- SLC16A11 (solute carrier family 16 member 11)
- HIRA (histone cell cycle regulator)
- ACAD8 (acyl-CoA dehydrogenase family member 8)
- CYTH2 (cytohesin 2)
- ZNF486 (zinc finger protein 486)
- CRYBB3 (crystallin beta B3)
- SNX22 (sorting nexin 22)
- NUPR1 (nuclear protein 1, transcriptional regulator)
- CPAMD8 (C3 and PZP like alpha-2-macroglobulin domain containing 8)
- PLEKHH1 (pleckstrin homology, MyTH4 and FERM domain containing H1)
- TFF3 (trefoil factor 3)
- PCED1A (PC-esterase domain containing 1A)
- GLCCI1 (glucocorticoid induced 1)
- ZMAT4 (zinc finger matrin-type 4)
- C16orf89 (chromosome 16 open reading frame 89)
- TSTD1 (thiosulfate sulfurtransferase like domain containing 1)
- ZNF114 (zinc finger protein 114)
- TSHR (thyroid stimulating hormone receptor)
- GRK1 (G protein-coupled receptor kinase 1)
- SLC5A8 (solute carrier family 5 member 8)
- PKNOX1 (PBX/knotted 1 homeobox 1)
- IVD (isovaleryl-CoA dehydrogenase)
- PRKX (protein kinase cAMP-dependent X-linked catalytic subunit)
- MPPED2 (metallophosphoesterase domain containing 2)
- TDRP (testis development related protein)
- HOOK3 (hook microtubule tethering protein 3)
- TLE6 (TLE family member 6, subcortical maternal complex member)
- TUBB8 (tubulin beta 8 class VIII)
- RCBTB1 (RCC1 and BTB domain containing protein 1)
- PABPC1L (poly(A) binding protein cytoplasmic 1 like)
- RECQL5 (RecQ like helicase 5)
- GAL3ST3 (galactose-3-O-sulfotransferase 3)
- PAN2 (poly(A) specific ribonuclease subunit PAN2)
- RHPN1 (rhophilin Rho GTPase binding protein 1)
- IFT140 (intraflagellar transport 140)
- NKX2-1 (NK2 homeobox 1)
- SLC25A29 (solute carrier family 25 member 29)
- ARHGAP8 (Rho GTPase activating protein 8)
- TMEM125 (transmembrane protein 125)
- LCN12 (lipocalin 12)
- OR2T33 (olfactory receptor family 2 subfamily T member 33)
- RTN4RL2 (reticulon 4 receptor like 2)
- HHEX (hematopoietically expressed homeobox)
- MT1F (metallothionein 1F)
- TCERG1L (transcription elongation regulator 1 like)
- SLC4A11 (solute carrier family 4 member 11)
- FRAS1 (Fraser extracellular matrix complex subunit 1)
- ATP13A4 (ATPase 13A4)

Gene set: Thyroid Female 70-79
